# Fibroblast-like, Hippocampus

Organism: Homo sapiens
Source: ScType database
Tissue: Hippocampus

Expressed markers (32):
- BMP6 (bone morphogenetic protein 6)
- GJB2 (gap junction protein beta 2)
- LAMA1 (laminin subunit alpha 1)
- COL3A1 (collagen type III alpha 1 chain)
- COL1A1 (collagen type I alpha 1 chain)
- PTGDS (prostaglandin D2 synthase)
- ISLR (immunoglobulin superfamily containing leucine rich repeat)
- COL13A1 (collagen type XIII alpha 1 chain)
- CYP1B1 (cytochrome P450 family 1 subfamily B member 1)
- RANBP3L (RAN binding protein 3 like)
- ACKR5 (atypical chemokine receptor 5)
- NUPR1 (nuclear protein 1, transcriptional regulator)
- SLC13A4 (solute carrier family 13 member 4)
- GXYLT2 (glucoside xylosyltransferase 2)
- AOX3P (aldehyde oxidase 3, pseudogene)
- OSR1 (odd-skipped related transcription factor 1)
- ARHGAP28 (Rho GTPase activating protein 28)
- SLC6A13 (solute carrier family 6 member 13)
- SLC13A3 (solute carrier family 13 member 3)
- PDGFRA (platelet derived growth factor receptor alpha)
- ENPP1 (ectonucleotide pyrophosphatase/phosphodiesterase 1)
- FMOD (fibromodulin)
- COL1A2 (collagen type I alpha 2 chain)
- SLC22A6 (solute carrier family 22 member 6)
- BMP7 (bone morphogenetic protein 7)
- LUM (lumican)
- COL4A6 (collagen type IV alpha 6 chain)
- MPZL2 (myelin protein zero like 2)
- COL4A5 (collagen type IV alpha 5 chain)
- LAMC3 (laminin subunit gamma 3)
- CPED1 (cadherin like and PC-esterase domain containing 1)
- EYA2 (EYA transcriptional coactivator and phosphatase 2)
